Organism: Caenorhabditis elegans
Source: WormBase anatomy annotations

Genes expressed here (4):
- hcp-3 (Histone H3-like centromeric protein hcp-3): uncertain, WBPaper00005281
- elt-6 (Transcription factor elt-6): WBPaper00004833
- ten-1 (EGF-like domain-containing protein;Teneurin-1;Tox-GHH domain-containing protein): WBPaper00025239
- egl-18 (Putative transcription factor egl-18): WBPaper00004833

Structure: ABpraapaaaa
Embryonic cell of pedigree ABpraapaaaa, precursor of hyp3 syncytium.
Identifier: WBbt:0006544
Parent terms: is a embryonic cell
